Organism: Rattus norvegicus
Source: Gene Ontology annotations
Aspect: biological process
Evidence codes: IBA biological aspect of ancestor; ISO sequence orthology

Genes annotated directly: acts upstream of or within, ISO | involved in, IBA (4):
Nkiras1, Nkiras2, Ralgapa2, Ralgapb

GO term: Ral protein signal transduction
An intracellular signaling cassette in which a small monomeric GTPase of the RaI subfamily relays a signal.
Identifier: GO:0032484
Parent terms: is a small GTPase-mediated signal transduction
